Organism: Candida tropicalis MYA-3404
Source: Gene Ontology annotations
Aspect: molecular function
Evidence codes: IEA electronic annotation

Genes annotated directly (1):
- SPE2: enables, IEA

GO term: adenosylmethionine decarboxylase activity
Catalysis of the reaction: S-adenosyl-L-methionine + H+ = S-adenosylmethioninamine + CO2.
Identifier: GO:0004014
Synonyms: adenosyl methionine decarboxylase activity
Parent terms: is a carboxy-lyase activity
